# Neutrophil, Blood

Organism: Homo sapiens
Source: CellMarker 2.0
Tissue: Blood
Condition: normal

Marker genes (64):
- ANPEP (alanyl aminopeptidase, membrane): reported as CD13; company (PMID )
- ARG1 (arginase 1): experiment (PMID 32912924)
- C5AR1 (complement C5a receptor 1): reported as CD88; company (PMID )
- CCR7 (C-C motif chemokine receptor 7): reported as CD197; experiment (PMID 32912924)
- CD101 (CD101 molecule): experiment (PMID 32912924)
- CD14 (CD14 molecule): company (PMID ); experiment (PMID 32912924, 35095871)
- CD177 (CD177 molecule): review (PMID 34707085)
- CD19 (CD19 molecule): experiment (PMID 32912924)
- CD274 (CD274 molecule): reported as PD-L1; experiment (PMID 34616409)
- CD3: experiment (PMID 32912924)
- CD33 (CD33 molecule): company (PMID ); experiment (PMID 31040119, 32912924)
- CD34 (CD34 molecule): experiment (PMID 32912924)
- CD38 (CD38 molecule): experiment (PMID 32912924)
- CD45RA: experiment (PMID 32912924)
- CD48 (CD48 molecule): experiment (PMID 32912924)
- CD66: experiment (PMID 31681279, 35095871)
- CD79B (CD79b molecule): experiment (PMID 32912924)
- CD86 (CD86 molecule): experiment (PMID 32912924)
- CEACAM8 (CEA cell adhesion molecule 8): reported as CD66b; company (PMID ); experiment (PMID 15754803, 19820230, 26970376, 30962246, 31040119, 31402918, 32810438, 32912924, 34128959, 34731593)
- Cepbe: experiment (PMID 30890159)
- CR1 (complement C3b/C4b receptor 1 (Knops blood group)): reported as CD35; experiment (PMID 32912924)
- CSF3R (colony stimulating factor 3 receptor): reported as CD114; company (PMID ); experiment (PMID 34128959)
- CXCR1 (C-X-C motif chemokine receptor 1): company (PMID )
- CXCR2 (C-X-C motif chemokine receptor 2): company (PMID ); experiment (PMID 34128959)
- CXCR3 (C-X-C motif chemokine receptor 3): reported as CD182; experiment (PMID 32912924)
- CXCR4 (C-X-C motif chemokine receptor 4): reported as CD184; experiment (PMID 32912924)
- DEFA4 (defensin alpha 4): experiment (PMID 34128959)
- ELANE (elastase, neutrophil expressed): experiment (PMID 30890159)
- ENPP3 (ectonucleotide pyrophosphatase/phosphodiesterase 3): reported as CD203c; experiment (PMID 32912924)
- FCGR1A (Fc gamma receptor Ia): reported as CD64; company (PMID ); experiment (PMID 32912924, 34731593, 35216673)
- FCGR2A (Fc gamma receptor IIa): reported as CD32; company (PMID )
- FCGR3A (Fc gamma receptor IIIa): reported as CD16; company (PMID ); experiment (PMID 26970376, 32810438, 32912924, 34731593, 35095871); review (PMID 33868315, 35048186)
- FCGR3B (Fc gamma receptor IIIb): experiment (PMID 34128959)
- FUT4 (fucosyltransferase 4): reported as CD15; company (PMID ); experiment (PMID 31040119, 32810438, 32912924)
- Gfi3: experiment (PMID 30890159)
- GYPA (glycophorin A (MNS blood group)): reported as CD235a; experiment (PMID 32912924)
- HLA-A (major histocompatibility complex, class I, A): experiment (PMID 32912924)
- HLA-B (major histocompatibility complex, class I, B): experiment (PMID 32912924)
- HLA-C (major histocompatibility complex, class I, C): experiment (PMID 32912924)
- HLA-DR: experiment (PMID 32912924)
- IdU: experiment (PMID 32912924)
- IL3RA (interleukin 3 receptor subunit alpha): reported as CD123; experiment (PMID 32912924, 34616409, 34731593)
- IL7R (interleukin 7 receptor): reported as CD127; experiment (PMID 32912924)
- ITGA2B (integrin subunit alpha 2b): reported as CD41; experiment (PMID 32912924)
- ITGA4 (integrin subunit alpha 4): experiment (PMID 32912924, 35216673)
- ITGAL (integrin subunit alpha L): experiment (PMID 32912924)
- ITGAM (integrin subunit alpha M): company (PMID ); experiment (PMID 26970376, 31040119, 32810438, 32912924, 34731593, 35095871, 7689631); review (PMID 33868315)
- ITGAX (integrin subunit alpha X): company (PMID ); experiment (PMID 32912924)
- JAML (junction adhesion molecule like): company (PMID )
- KIT (KIT proto-oncogene, receptor tyrosine kinase): reported as CD117; experiment (PMID 32912924)
- LCN2 (lipocalin 2): reported as NGAL; experiment (PMID 19708926, 34128959)
- LTF (lactotransferrin): experiment (PMID 33472616)
- MME (membrane metalloendopeptidase): reported as CD10; company (PMID ); experiment (PMID 32810438, 32912924, 34731593, 35095871, 35216673)
- NCAM1 (neural cell adhesion molecule 1): reported as CD56; experiment (PMID 32912924)
- NRP1 (neuropilin 1): reported as CD304; experiment (PMID 32912924)
- PDCD1 (programmed cell death 1): reported as PD-1; experiment (PMID 34731593)
- PECAM1 (platelet and endothelial cell adhesion molecule 1): reported as CD31; company (PMID )
- PLAUR (plasminogen activator, urokinase receptor): reported as CD87; review (PMID 34777349)
- PTPRC (protein tyrosine phosphatase receptor type C): reported as CD45; experiment (PMID 32912924)
- SELL (selectin L): reported as CD62L; company (PMID ); experiment (PMID 32912924, 35095871); review (PMID 33868315)
- Siglec 8: experiment (PMID 32912924)
- SPN (sialophorin): reported as CD43; experiment (PMID 32810438, 35216673)
- TFRC (transferrin receptor): reported as CD71; experiment (PMID 32912924)
- TLR2 (toll like receptor 2): company (PMID )

Cell Ontology: CL:0000775
Papers: Activated neutrophils and neutrophil activators in human milk: increased expression of CD11b and decreased expression of L-selectin. Journal of leukocyte biology 1993 (PMID 7689631) | Development of a simple method for rapid isolation of polymorphonuclear leukocytes from human blood. Journal of immunoassay & immunochemistry 2005 (PMID 15754803) | Serum neutrophil gelatinase-associated lipocalin correlates with kidney function in renal allograft recipients. Clinical transplantation 2009 (PMID 19708926) | Neutrophil infiltration and systemic vascular inflammation in obese women. Reproductive sciences (Thousand Oaks, Calif.) 2009 (PMID 19820230) | Identification of neutrophil surface marker changes in health and inflammation using high-throughput screening flow cytometry. Experimental cell research 2016 (PMID 26970376) | PAGA: graph abstraction reconciles clustering with trajectory inference through a topology preserving map of single cell. Genome biology 2019 (PMID 30890159) | Longitudinal profiling of human blood transcriptome in healthy and lupus pregnancy. The Journal of experimental medicine 2019 (PMID 30962246) | Low-density granulocytes activate T cells and demonstrate a non-suppressive role in systemic lupus erythematosus. Annals of the rheumatic diseases 2019 (PMID 31040119)
